aromatic-L-amino-acid decarboxylase activity
Homo sapiens, Gene Ontology annotations

Catalysis of the reaction: L-amino acid + H+ = R-H + CO2.

Identifier: GO:0004058
Parent terms: is a carboxy-lyase activity
Child terms with annotated genes: 5-hydroxy-L-tryptophan decarboxylase activity (1); L-dopa decarboxylase activity (1)
Aspect: molecular function
Evidence codes: IBA biological aspect of ancestor; IDA direct assay; IEA electronic annotation; TAS traceable author statement

Genes annotated directly (1):
- DDC (dopa decarboxylase): enables, IDA PMID:16338639; TAS PMID:7567987; IEA; IBA
